# Cardiac Myxoma

Organism: Homo sapiens
Source: miEAA, HMDD precursor

microRNAs (3):
hsa-mir-217 hsa-mir-634 hsa-mir-320a
